# Motor Cortex-cluster-PAX6+ CHRFAM7A+ Layer 1 GABAergic Neuron

Organism: Homo sapiens
Source: Enrichr library Azimuth 2023
Set type: marker genes of a cell type
Resource: https://azimuth.hubmapconsortium.org/

Genes (9):
CNTNAP4, NR2F2-AS1, ZMAT4, PAX6, CHRFAM7A, NDNF, CXCL14, FSTL5, LIMCH1
